Organism: Homo sapiens
Source: DSigDB
Evidence: PubChem bioassay activity

Targets (6):
- NFE2L2 (NFE2 like bZIP transcription factor 2): Ratio Potency (uM) 10.0676 uM; Potency 10.5901 uM; Ratio Potency (uM) 13.3322 uM; Potency 21.6899 uM
- PPARG (peroxisome proliferator activated receptor gamma): Ratio Potency (uM) 0.026499 uM; Potency 0.0347 uM; Ratio Potency (uM) 0.124423 uM; Potency 0.1343 uM
- TDP1 (tyrosyl-DNA phosphodiesterase 1): Potency 9.4411 uM; Potency 12.9953 uM; Potency 21.136 uM
- HSPB1 (heat shock protein family B (small) member 1): Ratio Potency (uM) 54.941 uM
- ESR1 (estrogen receptor 1): ER Potency (uM) 14.9601 uM; Potency 23.7101 uM
- CYP19A1 (cytochrome P450 family 19 subfamily A member 1): Potency 29.8493 uM; Potency 61.1306 uM

Compound: troglitazone
